Organism: Homo sapiens
Source: Harmonizome dataset GWASdb SNP-Phenotype Associations
Set type: phenotype
Association: gene-phenotype associations by manual GWAS curation
Measurement: genetic association by data aggregation from genome-wide association and other genetic association studies

Genes (232):
TF, SELENBP1, PCSK7, SIK3, PAFAH1B2, SIDT2, PPCDC, EPHA6, RAB6B, TAGLN, TMPRSS6, HFE, SRPRB, APOA5, ZPR1, BUD13, APOA4, ANK2, CA1, CP, SLC17A1, CDV3, TFR2, FNTB, CARMIL1,
LINC00536, TYR, ABCG5, ADRA1A, MDN1, TRAK1, TTC7B, TCERG1L, LUZP2, KLHL13, TMEM132C, KLF12, AGBL1, KIRREL1, SERPINA9, PLXDC2, PARD3B, PLEKHH2, PRPSAP2, MAD1L1, LRRC17, RUNX1, RFC3, TENM4, LMBRD1,
GPHN, DLG2, GHR, ARSB, TAF15, KIAA1217, UNC5C, SHC4, AKAP6, ITPR2, ST6GALNAC6, ACBD3, STOM, SERPINA5, ATXN1, RBFOX1, DOCK1, PHIP, COL27A1, LRRC3B, NCKAP5, GRM7, ANKS1B, SLC44A3, CACHD1,
SPOCK3, ZBTB20, SATB2, ZNF202, RIMS2, COPS9, TMEM225, MADCAM1, KYNU, SERPINF2, CSMD1, ERC2, RYR2, C13orf42, DLGAP1, OR6T1, PTPRM, DPYSL2, LRMDA, LINC00189, CAPN13, CHST9, PTPRG, TGFBI, CASC15,
GLI3, TMCC3, LPL, MED27, CTIF, PDE10A, CD109, NELL1, GBP6, ZNF592, UHRF1, TAFA2, CHCHD6, CTTNBP2, LOC100505776, IST1, LIPC, EPB41L3, FAM13A, GRM1, MLLT3, TSHZ3, NCS1, F13A1, MOB3B,
MYO10, SIRPB2, CDK5RAP1, SLC4A7, KCNMA1, LRTM2, CHSY3, ATXN7L1, ALMS1, WRN, SLC8A3, PLXNC1, ESD, LOC100506474, SHISA6, CCDC162P, TREM1, KCTD17, LPAR5, THSD7A, FABP3, EDAR, SLC8A1, KCNQ5, MMRN1,
NFASC, ALPK3, COLQ, PAK6, ELMOD2, DLGAP3, NUMB, SH3GL2, MRPL3, PTPRD, MTCL2, PRKN, SIM2, ADGB, FARP1, GCM1, TSPEAR, ALOX5AP, NALCN, CNTNAP5, CHSY1, MEGF11, KLHL14, OLFM1, EIF6,
SUGP1, CACNA2D3, AGPAT4, ENPP4, PALLD, KDM4B, LYSMD2, SPMIP3, DLC1, TTL, IGF1R, CLIC5, FMN1, PATJ, GRIK2, GARIN3, ATP2B4, TTC17, ZIC5, ETV1, SGCZ, LRRC8A, TCF12, PRPF18, LOC401324,
PTTG1, NCOR2, BBOX1, NBAS, KLK14, C9, SUSD1, CPN1, PZP, METTL13, TGM5, RNF157, NBEA, CORO2A, RAPGEF5, PARVA, SOX13, CPNE4, TMOD2, SMCHD1, CCDC172, SELENOS, BCAS1, CADPS, KIAA0319,
DDX27, LTBP1, LRRTM4, PRLR, TSHZ2, DTNB, ZNF12

Gene set: abnormality of transition element cation homeostasis
An abnormality of the homeostasis (concentration) of transition element cation. (Human Phenotype Ontology, HP_0011030)
Link: http://jjwanglab.org/gwasdb/gwasdb2/gwasdb2/go_trait/HP:0011030
